chemokine activity (GO:0008009)
Mus musculus, miEAA, GO Annotations indirect mature

microRNAs (73):
mmu-miR-1188-5p mmu-miR-210-3p mmu-miR-466l-5p mmu-miR-149-5p mmu-miR-743a-3p mmu-miR-9-5p mmu-miR-1981-5p mmu-miR-362-3p mmu-miR-466n-3p mmu-miR-302b-3p mmu-miR-10b-5p mmu-miR-669f-3p mmu-miR-3086-3p mmu-miR-128-3p mmu-miR-329-3p mmu-miR-466d-3p mmu-miR-1192 mmu-miR-673-5p mmu-miR-3473c mmu-miR-871-5p mmu-miR-669m-3p mmu-miR-466k mmu-miR-29a-3p mmu-miR-291a-3p mmu-miR-743b-3p
mmu-miR-1943-5p mmu-miR-34b-5p mmu-miR-761 mmu-miR-466i-5p mmu-miR-297b-3p mmu-miR-302d-3p mmu-miR-297c-5p mmu-miR-27a-3p mmu-miR-214-3p mmu-miR-665-3p mmu-miR-122-5p mmu-miR-5127 mmu-miR-1896 mmu-miR-15a-5p mmu-miR-3110-5p mmu-miR-140-5p mmu-miR-340-5p mmu-miR-5125 mmu-miR-124-3p mmu-miR-466i-3p mmu-miR-3085-3p mmu-miR-467f mmu-miR-33-5p mmu-miR-294-3p mmu-miR-150-5p
mmu-miR-3064-5p mmu-miR-17-5p mmu-miR-1971 mmu-miR-129-1-3p mmu-miR-186-5p mmu-miR-27b-3p mmu-miR-297b-5p mmu-miR-495-3p mmu-miR-296-3p mmu-miR-10a-5p mmu-miR-706 mmu-miR-758-3p mmu-miR-466e-3p mmu-miR-302a-3p mmu-miR-105 mmu-miR-466f-3p mmu-miR-297a-5p mmu-miR-466a-3p mmu-miR-129-2-3p mmu-miR-339-5p mmu-miR-467g mmu-miR-295-3p mmu-miR-466d-5p
